Relations of Homo sapiens LUM in curated interaction databases, through Pathway Commons

LUM interacts with ACAN (BioGRID/HPRD) [PMID 15505028]; CFTR (IntAct) [PMID 35156780]; COL1A1 (HPRD) [PMID 8595806]; COL1A2 (HPRD) [PMID 8595806, 10734230]; COL5A1 (HPRD) [PMID 8595806]; CTH (IntAct/BioGRID) [PMID 28514442, 33961781]; CTSB (BioGRID) [PMID 26208400]; EXOSC2 (IntAct/BioGRID) [PMID 27173435]; EXOSC4 (IntAct/BioGRID) [PMID 27173435]; EXOSC7 (IntAct/BioGRID) [PMID 27173435]; EXOSC9 (IntAct/BioGRID) [PMID 27173435]; GNAQ (IntAct/BioGRID) [PMID 21988832]; HK1 (BioGRID) [PMID 31536960]; ILKAP (BioGRID) [PMID 33961781]; KAT5 (IntAct) [PMID 32814053]; LGALS9 (BioGRID) [PMID 26186194]; LGALS9B (BioGRID) [PMID 33961781]; LMO3 (IntAct) [PMID 32814053]; LRRC40 (IntAct/BioGRID) [PMID 28514442, 33961781]; LRRC47 (IntAct/BioGRID) [PMID 27173435]; MMP14 (IntAct/BioGRID/HPRD) [PMID 15466200, 25304424]; PIGR (BioGRID) [PMID 34638806]; PRKCA (IntAct) [PMID 32814053]; PTPN11 (IntAct/BioGRID) [PMID 28514442, 33961781]; RHOA (IntAct/BioGRID) [PMID 28514442, 33961781].
LUM interacts with RSRC1 (IntAct/BioGRID) [PMID 27173435]; SETDB1 (IntAct) [PMID 32814053]; SLIT2 (IntAct/BioGRID) [PMID 27173435]; SOX2 (BioGRID) [PMID 34732716]; TGOLN2 (BioGRID) [PMID 35696571]; THUMPD1 (IntAct/BioGRID) [PMID 28514442, 33961781]; TRA2B (IntAct/HPRD) [PMID 16169070]; UBLCP1 (BioGRID) [PMID 33961781]; YWHAG (IntAct) [PMID 32814053]; ZNF488 (BioGRID) [PMID 33961781].